Organism: Caenorhabditis elegans
Source: Alliance of Genome Resources disease annotations
Evidence codes: IEA electronic annotation

Associated genes (2):
- jmjd-3.2 (JmjC domain-containing protein): implicated via orthology, IEA based on KDM6B (Hsa)
- utx-1 (JmjC domain-containing protein): implicated via orthology, IEA based on KDM6B (Hsa)

Disease: Stolerman neurodevelopmental syndrome
A syndrome that is characterized by developmental delay, often with motor and speech delay, mildly impaired intellectual development (in most patients), learning difficulties, and behavioral abnormalities, including autism spectrum disorder and that has material basis in heterozygous mutation in the KDM6B gene on chromosome 17p13.
Identifier: DOID:0081443
Synonyms: KDM6B-RELATED CONDITION; KDM6B-RELATED DISORDERS; NEDCFSA; NEDSST; Neurodevelopmental Disorder with Coarse Facies and Mild Distal Skeletal Abnormalities
Parent terms: is a syndrome; is a Facies; is a Neurodevelopmental Disorders; is a Musculoskeletal Abnormalities
